GO term: RNA polymerase I general transcription initiation factor activity
Species: Candidozyma auris
Database: Gene Ontology annotations
Description: A general transcription initiation factor activity that contributes to transcription start site selection and transcription initiation of genes transcribed by RNA polymerase I. Factors required for RNA polymerase I transcription initiation include upstream activation factor (UAF), core factor (CF), TATA binding protein (TBP) and RRN3. In all species characterized, RNA polymerase I transcribes a large polycistronic transcript that is processed into several mature rRNAs (3 or 4 depending on the species), including the large subunit rRNA (28S in humans), the small subunit rRNA (18S in humans), as well as one or two additional smaller rRNAs (the 5.8S rRNA in humans). In most species, this large rRNA transcript is the sole product of RNA polymerase I. However there are rare exceptions, such as Trypanosoma brucei, where RNA polymerase I also transcribes certain mRNAs.
Identifier: GO:0001181
Synonyms: general RNA polymerase I transcription factor activity; RNA polymerase I transcription general initiation factor activity
Parent terms: is a general transcription initiation factor activity
Aspect: molecular function
Evidence codes: IEA electronic annotation

Genes annotated directly (1):
- B9J08_003990: enables, IEA
